positive regulation of SNARE complex assembly
Macaca mulatta, Gene Ontology annotations

Any process that increases the frequency, rate or extent of assembly of the SNARE complex. The SNARE complex is a protein complex involved in membrane fusion; a stable ternary complex consisting of a four-helix bundle, usually formed from one R-SNARE and three Q-SNAREs with an ionic layer sandwiched between hydrophobic layers.

Identifier: GO:0035543
Parent terms: is a positive regulation of protein-containing complex assembly; is a positive regulation of vesicle fusion; is a regulation of SNARE complex assembly
Regulates: positively regulates SNARE complex assembly
Aspect: biological process
Evidence codes: IEA electronic annotation

Genes annotated directly (1):
- SNCA (synuclein alpha): involved in, IEA
